Organism: Mus musculus
Source: CellMarker 2.0 (part 1 of 2)
Tissue: Trachea
Condition: normal

Marker genes (722):
- 1700003E16Rik: single-cell sequencing (PMID 30069046)
- 1700024G13Rik: single-cell sequencing (PMID 30069044, 30069046)
- 1700037C18Rik: single-cell sequencing (PMID 30069046)
- 1700088E04Rik: single-cell sequencing (PMID 30069044, 30069046)
- 2310034G01Rik: single-cell sequencing (PMID 30069046)
- 2610028H24Rik: single-cell sequencing (PMID 30069044, 30069046)
- 44624: single-cell sequencing (PMID 30069046)
- 4930444P10Rik: single-cell sequencing (PMID 30069044, 30069046)
- 6820408C15Rik: single-cell sequencing (PMID 30069044, 30069046)
- 9930111J21Rik2: single-cell sequencing (PMID 30069046)
- Abhd3: single-cell sequencing (PMID 30069044)
- Ablim3 (actin binding LIM protein family, member 3): single-cell sequencing (PMID 30069046)
- Acot1: single-cell sequencing (PMID 30069044, 30069046)
- Acot13: single-cell sequencing (PMID 30069046)
- Acox2: single-cell sequencing (PMID 30069044, 30069046)
- Acsl3: single-cell sequencing (PMID 30069046)
- Adam8: single-cell sequencing (PMID 30069044, 30069046)
- Adgb: single-cell sequencing (PMID 30069044, 30069046)
- Agbl2: single-cell sequencing (PMID 30069046)
- Agbl5: single-cell sequencing (PMID 30069046)
- Agr3: single-cell sequencing (PMID 30069044, 30069046)
- Ahsa1: single-cell sequencing (PMID 30069046)
- Aig1: single-cell sequencing (PMID 30069046)
- Ak7: single-cell sequencing (PMID 30069044, 30069046)
- Ak8: single-cell sequencing (PMID 30069044, 30069046)
- Ak9: single-cell sequencing (PMID 30069046)
- Akap14: single-cell sequencing (PMID 30069044, 30069046)
- Akap9: single-cell sequencing (PMID 30069046)
- Akip1: single-cell sequencing (PMID 30069046)
- Akna: single-cell sequencing (PMID 30069046)
- Akr1b8: single-cell sequencing (PMID 30069044)
- Aldh1a1: single-cell sequencing (PMID 30069044)
- Aldh3b1 (aldehyde dehydrogenase 3 family, member B1): single-cell sequencing (PMID 30069044, 30069046)
- Ampd1: single-cell sequencing (PMID 30069046)
- Ankrd42: single-cell sequencing (PMID 30069044, 30069046)
- Ankrd44: single-cell sequencing (PMID 30069046)
- Ankrd66: single-cell sequencing (PMID 30069044, 30069046)
- Antxr2: single-cell sequencing (PMID 30069046)
- Aoc1 (amine oxidase, copper-containing 1): single-cell sequencing (PMID 30069046)
- Arap1: single-cell sequencing (PMID 30069046)
- Arc: single-cell sequencing (PMID 30069044)
- Arhgap18: single-cell sequencing (PMID 30069046)
- Arhgdig: single-cell sequencing (PMID 30069046)
- Arhgef18: reported as A430078G23Rik; single-cell sequencing (PMID 30069046)
- Arhgef38: single-cell sequencing (PMID 30069046)
- Arl13b: single-cell sequencing (PMID 30069046)
- Arl6: single-cell sequencing (PMID 30069046)
- Arln: single-cell sequencing (PMID 30069044, 30069046)
- Armc2 (armadillo repeat containing 2): single-cell sequencing (PMID 30069046)
- Armc3: single-cell sequencing (PMID 30069046)
- Armh1: reported as Gm1661; single-cell sequencing (PMID 30069046)
- Atp2a2: single-cell sequencing (PMID 30069044, 30069046)
- AU040972: single-cell sequencing (PMID 30069044)
- B3galt2: single-cell sequencing (PMID 30069046)
- B4galt4 (UDP-Gal:betaGlcNAc beta 1,4-galactosyltransferase, polypeptide 4): single-cell sequencing (PMID 30069046)
- B9d1: single-cell sequencing (PMID 30069044, 30069046)
- Basp1: single-cell sequencing (PMID 30069046)
- Bbof1: reported as Ccdc176; single-cell sequencing (PMID 30069044, 30069046)
- Bbox1 (gamma-butyrobetaine hydroxylase 1): single-cell sequencing (PMID 30069046)
- Bbs1: single-cell sequencing (PMID 30069046)
- Bbs5: single-cell sequencing (PMID 30069046)
- Bbs7: single-cell sequencing (PMID 30069046)
- BC005624: single-cell sequencing (PMID 30069046)
- BC022687: single-cell sequencing (PMID 30069046)
- BC026585: single-cell sequencing (PMID 30069046)
- BC048546: single-cell sequencing (PMID 30069046)
- BC051019: single-cell sequencing (PMID 30069044, 30069046)
- Bcas1: single-cell sequencing (PMID 30069046)
- Bicc1: single-cell sequencing (PMID 30069046)
- Bkgd: single-cell sequencing (PMID 30069046)
- Bltp3a: single-cell sequencing (PMID 30069046)
- Bltp3b: single-cell sequencing (PMID 30069046)
- Bmp2k: single-cell sequencing (PMID 30069046)
- Bnip3: single-cell sequencing (PMID 30069046)
- Bok: single-cell sequencing (PMID 30069044, 30069046)
- Bphl: single-cell sequencing (PMID 30069044, 30069046)
- C2cd2: single-cell sequencing (PMID 30069046)
- C2cd3: single-cell sequencing (PMID 30069046)
- Cabcoco1: reported as 1700040L02Rik; single-cell sequencing (PMID 30069044, 30069046)
- Cald1: single-cell sequencing (PMID 30069046)
- Calm1: single-cell sequencing (PMID 30069044, 30069046)
- Calml4: single-cell sequencing (PMID 30069044, 30069046)
- Camk4: single-cell sequencing (PMID 30069046)
- Capsl: single-cell sequencing (PMID 30069044, 30069046)
- Casp6: single-cell sequencing (PMID 30069046)
- Catip: single-cell sequencing (PMID 30069046)
- Cbx6: single-cell sequencing (PMID 30069046)
- Ccdc121: single-cell sequencing (PMID 30069044, 30069046)
- Ccdc13: single-cell sequencing (PMID 30069046)
- Ccdc138: single-cell sequencing (PMID 30069046)
- Ccdc146: single-cell sequencing (PMID 30069044, 30069046)
- Ccdc157: single-cell sequencing (PMID 30069046)
- Ccdc162: single-cell sequencing (PMID 30069046)
- Ccdc17 (coiled-coil domain containing 17): single-cell sequencing (PMID 30069044, 30069046)
- Ccdc180: reported as E230008N13Rik; single-cell sequencing (PMID 30069046)
- Ccdc181 (coiled-coil domain containing 181): single-cell sequencing (PMID 30069046)
- Ccdc191: reported as 2610015P09Rik; single-cell sequencing (PMID 30069046)
- Ccdc24: single-cell sequencing (PMID 30069046)
- Ccdc30: single-cell sequencing (PMID 30069044, 30069046)
- Ccdc33: single-cell sequencing (PMID 30069044, 30069046)
- Ccdc39: single-cell sequencing (PMID 30069044, 30069046)
- Ccdc40: single-cell sequencing (PMID 30069046)
- Ccdc60: single-cell sequencing (PMID 30069044, 30069046)
- Ccdc74a (coiled-coil domain containing 74A): single-cell sequencing (PMID 30069046)
- Ccdc78: single-cell sequencing (PMID 30069044, 30069046)
- Ccdc81 (coiled-coil domain containing 81): single-cell sequencing (PMID 30069044, 30069046)
- Ccdc92: single-cell sequencing (PMID 30069046)
- Ccno: single-cell sequencing (PMID 30069046)
- Ccp110: single-cell sequencing (PMID 30069046)
- Cd177: single-cell sequencing (PMID 30069044, 30069046)
- Cd82: single-cell sequencing (PMID 30069044)
- Cdc14a: single-cell sequencing (PMID 30069044, 30069046)
- Cdh26: single-cell sequencing (PMID 30069044, 30069046)
- Cdhr3: single-cell sequencing (PMID 30069044, 30069046)
- Cdhr4: single-cell sequencing (PMID 30069046)
- Cdkl2 (cyclin dependent kinase like 2): single-cell sequencing (PMID 30069046)
- Cdkl4: single-cell sequencing (PMID 30069044, 30069046)
- Cdpf1: single-cell sequencing (PMID 30069046)
- Cds1: single-cell sequencing (PMID 30069046)
- Cep120: single-cell sequencing (PMID 30069046)
- Cep126: single-cell sequencing (PMID 30069046)
- Cep162: single-cell sequencing (PMID 30069046)
- Cep164: single-cell sequencing (PMID 30069046)
- Cep290: single-cell sequencing (PMID 30069046)
- Cep63: single-cell sequencing (PMID 30069046)
- Cep83: single-cell sequencing (PMID 30069046)
- Cetn2 (centrin 2): single-cell sequencing (PMID 30069046)
- Cetn4 (centrin 4): single-cell sequencing (PMID 30069044, 30069046)
- Cfap100: reported as Ccdc37; single-cell sequencing (PMID 30069044, 30069046)
- Cfap119: reported as Gm166; single-cell sequencing (PMID 30069044, 30069046)
- Cfap126: single-cell sequencing (PMID 30069046)
- Cfap144: single-cell sequencing (PMID 30069044, 30069046)
- Cfap157 (cilia and flagella associated protein 157): reported as 1700019L03Rik; single-cell sequencing (PMID 30069046)
- Cfap161: reported as 1700026D08Rik; single-cell sequencing (PMID 30069044, 30069046)
- Cfap184: single-cell sequencing (PMID 30069046)
- Cfap20: single-cell sequencing (PMID 30069046)
- Cfap206: reported as 1700003M02Rik; single-cell sequencing (PMID 30069044, 30069046)
- Cfap210: single-cell sequencing (PMID 30069046)
- Cfap221: single-cell sequencing (PMID 30069046)
- Cfap251: single-cell sequencing (PMID 30069046)
- Cfap263: single-cell sequencing (PMID 30069044, 30069046)
- Cfap276: single-cell sequencing (PMID 30069044, 30069046)
- Cfap298: reported as 1110004E09Rik; single-cell sequencing (PMID 30069044, 30069046)
- Cfap299: reported as 1700007G11Rik; single-cell sequencing (PMID 30069044, 30069046)
- Cfap300: reported as 9230110C19Rik; single-cell sequencing (PMID 30069046)
- Cfap36: single-cell sequencing (PMID 30069046)
- Cfap410: reported as 1810043G02Rik; single-cell sequencing (PMID 30069046)
- Cfap418: reported as 2610301B20Rik; single-cell sequencing (PMID 30069046)
- Cfap43: single-cell sequencing (PMID 30069046)
- Cfap44: single-cell sequencing (PMID 30069046)
- Cfap45: single-cell sequencing (PMID 30069046)
- Cfap46: single-cell sequencing (PMID 30069046)
- Cfap52 (cilia and flagella associated protein 52): single-cell sequencing (PMID 30069046)
- Cfap53: single-cell sequencing (PMID 30069046)
- Cfap54: single-cell sequencing (PMID 30069046)
- Cfap57: single-cell sequencing (PMID 30069046)
- Cfap58: single-cell sequencing (PMID 30069046)
- Cfap61: single-cell sequencing (PMID 30069046)
- Cfap65: reported as Ccdc108; single-cell sequencing (PMID 30069044, 30069046)
- Cfap68: single-cell sequencing (PMID 30069046)
- Cfap69: single-cell sequencing (PMID 30069046)
- Cfap70: single-cell sequencing (PMID 30069046)
- Cfap77: reported as 1700101E01Rik; single-cell sequencing (PMID 30069044, 30069046)
- Cfap90 (cilia and flagella associated protein 90): single-cell sequencing (PMID 30069044, 30069046)
- Cfap91: reported as Maats1; single-cell sequencing (PMID 30069044, 30069046)
- Cfap95: single-cell sequencing (PMID 30069044, 30069046)
- Cfap96 (cilia and flagella associated protein 96): single-cell sequencing (PMID 30069044, 30069046)
- Cfap97d2: reported as 4932443I19Rik; single-cell sequencing (PMID 30069044, 30069046)
- Chchd10: single-cell sequencing (PMID 30069044, 30069046)
- Chchd6: single-cell sequencing (PMID 30069044, 30069046)
- Chek2: single-cell sequencing (PMID 30069046)
- Chpt1 (choline phosphotransferase 1): single-cell sequencing (PMID 30069046)
- Cib1: single-cell sequencing (PMID 30069044, 30069046)
- Cibar2: reported as Fam92b; single-cell sequencing (PMID 30069044, 30069046)
- Cimap1b: single-cell sequencing (PMID 30069044, 30069046)
- Cimap3: single-cell sequencing (PMID 30069044, 30069046)
- Cimip2b: single-cell sequencing (PMID 30069044, 30069046)
- Cimip2c (ciliary microtubule inner protein 2C): reported as 1700001C02Rik; single-cell sequencing (PMID 30069044, 30069046)
- Cimip5: single-cell sequencing (PMID 30069044, 30069046)
- Clic6: single-cell sequencing (PMID 30069046)
- Clxn: single-cell sequencing (PMID 30069044, 30069046)
- Cmbl: single-cell sequencing (PMID 30069044, 30069046)
- Cnp (2',3'-cyclic nucleotide 3' phosphodiesterase): single-cell sequencing (PMID 30069046)
- Cntln: single-cell sequencing (PMID 30069046)
- Col8a2: single-cell sequencing (PMID 30069046)
- Coq8b (coenzyme Q8B): reported as Adck4; single-cell sequencing (PMID 30069046)
- Cracdl: reported as 2010300C02Rik; single-cell sequencing (PMID 30069046)
- Crip2: single-cell sequencing (PMID 30069044)
- Crocc2: single-cell sequencing (PMID 30069046)
- Cry2: single-cell sequencing (PMID 30069046)
- Cspp1 (centrosome and spindle pole associated protein 1): single-cell sequencing (PMID 30069046)
- Csrp2 (cysteine and glycine-rich protein 2): single-cell sequencing (PMID 30069044, 30069046)
- Ctsk (cathepsin K): single-cell sequencing (PMID 30069044, 30069046)
- Ctxn1: single-cell sequencing (PMID 30069044, 30069046)
- Cxcl17: single-cell sequencing (PMID 30069044)
- Cyb561: single-cell sequencing (PMID 30069046)
- Cyp2s1: single-cell sequencing (PMID 30069044, 30069046)
- D430036J16Rik: single-cell sequencing (PMID 30069044)
- Dalrd3: single-cell sequencing (PMID 30069046)
- Daw1 (dynein assembly factor with WDR repeat domains 1): single-cell sequencing (PMID 30069046)
- Dcbld2: single-cell sequencing (PMID 30069046)
- Dcdc2a: single-cell sequencing (PMID 30069046)
- Dcdc2b: single-cell sequencing (PMID 30069044)
- Ddo: single-cell sequencing (PMID 30069044, 30069046)
- Ddr1: single-cell sequencing (PMID 30069046)
- Deup1: reported as Ccdc67; single-cell sequencing (PMID 30069046)
- Diras2: single-cell sequencing (PMID 30069046)
- Dlec1: single-cell sequencing (PMID 30069044, 30069046)
- Dmkn: single-cell sequencing (PMID 30069044, 30069046)
- Dnaaf1: single-cell sequencing (PMID 30069044, 30069046)
- Dnaaf10: reported as Wdr92; single-cell sequencing (PMID 30069046)
- Dnaaf11: single-cell sequencing (PMID 30069044, 30069046)
- Dnaaf2 (dynein, axonemal assembly factor 2): single-cell sequencing (PMID 30069046)
- Dnaaf3: single-cell sequencing (PMID 30069044, 30069046)
- Dnaaf4: reported as Dyx1c1; single-cell sequencing (PMID 30069046)
- Dnaaf5: single-cell sequencing (PMID 30069046)
- Dnaaf9: reported as 4930402H24Rik; single-cell sequencing (PMID 30069046)
- Dnah1: single-cell sequencing (PMID 30069046)
- Dnah10: single-cell sequencing (PMID 30069046)
- Dnah11: single-cell sequencing (PMID 30069046)
- Dnah12: single-cell sequencing (PMID 30069046)
- Dnah2: single-cell sequencing (PMID 30069046)
- Dnah5: single-cell sequencing (PMID 30069046)
- Dnah6 (dynein, axonemal, heavy chain 6): single-cell sequencing (PMID 30069046)
- Dnah7a: single-cell sequencing (PMID 30069046)
- Dnah7b: single-cell sequencing (PMID 30069046)
- Dnah7c: single-cell sequencing (PMID 30069046)
- Dnah9 (dynein, axonemal, heavy chain 9): single-cell sequencing (PMID 30069046)
- Dnai1: reported as Dnaic1; single-cell sequencing (PMID 30069044, 30069046)
- Dnai2: reported as Dnaic2; single-cell sequencing (PMID 30069044, 30069046)
- Dnai3: reported as Wdr63; single-cell sequencing (PMID 30069044, 30069046)
- Dnai4: reported as Wdr78; single-cell sequencing (PMID 30069044, 30069046)
- Dnai7: single-cell sequencing (PMID 30069044)
- Dnaja4: single-cell sequencing (PMID 30069046)
- Dnajb13: single-cell sequencing (PMID 30069044, 30069046)
- Dnajb2: single-cell sequencing (PMID 30069046)
- Dnajc15: single-cell sequencing (PMID 30069044, 30069046)
- Dnajc16: single-cell sequencing (PMID 30069046)
- Dnal1 (dynein, axonemal, light chain 1): single-cell sequencing (PMID 30069046)
- Dnal4: single-cell sequencing (PMID 30069046)
- Dnali1: single-cell sequencing (PMID 30069044, 30069046)
- Dpcd: single-cell sequencing (PMID 30069044, 30069046)
- Drc1: single-cell sequencing (PMID 30069046)
- Drc10 (dynein regulatory complex subunit 10): single-cell sequencing (PMID 30069046)
- Drc11 (dynein regulatory complex subunit 11): single-cell sequencing (PMID 30069044, 30069046)
- Drc12: single-cell sequencing (PMID 30069044, 30069046)
- Drc2: single-cell sequencing (PMID 30069044, 30069046)
- Drc3 (dynein regulatory complex subunit 3): reported as Lrrc48; single-cell sequencing (PMID 30069044, 30069046)
- Drc4: single-cell sequencing (PMID 30069044, 30069046)
- Drc5: single-cell sequencing (PMID 30069046)
- Drc7: single-cell sequencing (PMID 30069046)
- Drc8: single-cell sequencing (PMID 30069046)
- Dse: single-cell sequencing (PMID 30069046)
- Dtna (dystrobrevin alpha): single-cell sequencing (PMID 30069046)
- Dusp14: single-cell sequencing (PMID 30069044, 30069046)
- Dusp18: single-cell sequencing (PMID 30069044, 30069046)
- Dydc2 (DPY30 domain containing 2): single-cell sequencing (PMID 30069044)
- Dync2h1: single-cell sequencing (PMID 30069046)
- Dync2i1: reported as Wdr60; single-cell sequencing (PMID 30069044, 30069046)
- Dync2i2: reported as Wdr34; single-cell sequencing (PMID 30069044, 30069046)
- Dync2li1 (dynein cytoplasmic 2 light intermediate chain 1): single-cell sequencing (PMID 30069044, 30069046)
- Dynll1: single-cell sequencing (PMID 30069044, 30069046)
- Dynlrb2: single-cell sequencing (PMID 30069044, 30069046)
- Dynlt1f: single-cell sequencing (PMID 30069046)
- Dynlt2b: reported as Tctex1d2; single-cell sequencing (PMID 30069044, 30069046)
- Dynlt4: reported as Tctex1d4; single-cell sequencing (PMID 30069044, 30069046)
- Dyrk3: single-cell sequencing (PMID 30069046)
- Dzank1: single-cell sequencing (PMID 30069046)
- Dzip1: single-cell sequencing (PMID 30069046)
- Dzip1l: single-cell sequencing (PMID 30069046)
- Ebpl: single-cell sequencing (PMID 30069046)
- Ech1: single-cell sequencing (PMID 30069044, 30069046)
- Eef2kmt: single-cell sequencing (PMID 30069046)
- Efcab10: single-cell sequencing (PMID 30069044, 30069046)
- Efcab12: single-cell sequencing (PMID 30069046)
- Efhc1: single-cell sequencing (PMID 30069044, 30069046)
- Eif2b2: single-cell sequencing (PMID 30069046)
- Elmod1: single-cell sequencing (PMID 30069046)
- Elof1: single-cell sequencing (PMID 30069044, 30069046)
- Eml1: single-cell sequencing (PMID 30069046)
- Eml2: single-cell sequencing (PMID 30069044, 30069046)
- Enkd1: single-cell sequencing (PMID 30069046)
- Enkur: single-cell sequencing (PMID 30069044, 30069046)
- Eno4: single-cell sequencing (PMID 30069044, 30069046)
- Erich2: single-cell sequencing (PMID 30069044, 30069046)
- Erich3: single-cell sequencing (PMID 30069046)
- Etfbkmt: reported as Mettl20; single-cell sequencing (PMID 30069046)
- Etnk1: single-cell sequencing (PMID 30069046)
- Ezr: single-cell sequencing (PMID 30069044)
- Fam131a: single-cell sequencing (PMID 30069046)
- Fam13a: single-cell sequencing (PMID 30069046)
- Fam149a: single-cell sequencing (PMID 30069046)
- Fam151b: single-cell sequencing (PMID 30069046)
- Fam161a: single-cell sequencing (PMID 30069044, 30069046)
- Fam161b: single-cell sequencing (PMID 30069046)
- Fam167a: single-cell sequencing (PMID 30069046)
- Fam177a: single-cell sequencing (PMID 30069046)
- Fam216a: single-cell sequencing (PMID 30069044, 30069046)
- Fam216b: single-cell sequencing (PMID 30069044, 30069046)
- Fam227a: single-cell sequencing (PMID 30069046)
- Fam43a: single-cell sequencing (PMID 30069046)
- Fam47e: single-cell sequencing (PMID 30069044, 30069046)
- Fam81a: single-cell sequencing (PMID 30069046)
- Fanca: single-cell sequencing (PMID 30069046)
- Fank1: single-cell sequencing (PMID 30069044, 30069046)
- Fas: single-cell sequencing (PMID 30069046)
- Fbxl2: single-cell sequencing (PMID 30069046)
- Fbxo32: single-cell sequencing (PMID 30069046)
- Fbxo36: single-cell sequencing (PMID 30069044, 30069046)
- Fbxw9: single-cell sequencing (PMID 30069046)
- Fhad1: single-cell sequencing (PMID 30069044, 30069046)
- Fhdc1: single-cell sequencing (PMID 30069046)
- Fhit: single-cell sequencing (PMID 30069046)
- Fhl1: single-cell sequencing (PMID 30069044, 30069046)
- Fhl2 (four and a half LIM domains 2): single-cell sequencing (PMID 30069046)
- Fip1l1: single-cell sequencing (PMID 30069046)
- Flt3l: single-cell sequencing (PMID 30069046)
- Fndc5: single-cell sequencing (PMID 30069046)
- Foxj1: single-cell sequencing (PMID 30069044, 30069046)
- Fsd1l: single-cell sequencing (PMID 30069046)
- Fth1 (ferritin heavy polypeptide 1): single-cell sequencing (PMID 30069044)
- Galnt18: single-cell sequencing (PMID 30069046)
- Galnt3: single-cell sequencing (PMID 30069046)
- Galnt6: single-cell sequencing (PMID 30069046)
- Get1: reported as Wrb; single-cell sequencing (PMID 30069046)
- Gga1: single-cell sequencing (PMID 30069046)
- Gipc2: single-cell sequencing (PMID 30069044, 30069046)
- Glipr1: single-cell sequencing (PMID 30069044, 30069046)
- Gm11992: single-cell sequencing (PMID 30069046)
- Gm12346: single-cell sequencing (PMID 30069046)
- Gm13450: single-cell sequencing (PMID 30069046)
- Gm16165: single-cell sequencing (PMID 30069046)
- Gm5511 (predicted gene 5511): single-cell sequencing (PMID 30069046)
- Gm973: single-cell sequencing (PMID 30069044, 30069046)
- Gns: single-cell sequencing (PMID 30069046)
- Gosr2: single-cell sequencing (PMID 30069046)
- Gpr155: single-cell sequencing (PMID 30069046)
- Gramd2a: single-cell sequencing (PMID 30069046)
- Grb14: single-cell sequencing (PMID 30069046)
- Grhl2: single-cell sequencing (PMID 30069046)
- Gsn: single-cell sequencing (PMID 30069046)
- Gtf2b: single-cell sequencing (PMID 30069046)
- Gtsf1l: single-cell sequencing (PMID 30069044, 30069046)
- Gys1: single-cell sequencing (PMID 30069046)
- Hdc: single-cell sequencing (PMID 30069044, 30069046)
- Hdgfl2 (HDGF like 2): reported as Hdgfrp2; single-cell sequencing (PMID 30069046)
- Hipk1: single-cell sequencing (PMID 30069046)
- Hipk3: single-cell sequencing (PMID 30069046)
- Hltf: single-cell sequencing (PMID 30069046)
- Hoatz: reported as 4833427G06Rik; single-cell sequencing (PMID 30069044, 30069046)
- Hsp90aa1: single-cell sequencing (PMID 30069044, 30069046)
- Hspa2: single-cell sequencing (PMID 30069046)
- Hspa4l: single-cell sequencing (PMID 30069046)
- Hsph1: single-cell sequencing (PMID 30069044, 30069046)
- Hydin: single-cell sequencing (PMID 30069044, 30069046)
- Ids: single-cell sequencing (PMID 30069046)
- Ifi35: single-cell sequencing (PMID 30069046)

Cell type: Ciliated cell, Trachea
Cell Ontology: CL:0000064
Papers: A revised airway epithelial hierarchy includes CFTR-expressing ionocytes. Nature 2018 (PMID 30069044) | A single-cell atlas of the airway epithelium reveals the CFTR-rich pulmonary ionocyte. Nature 2018 (PMID 30069046)
